Organism: Gallus gallus
Source: Gene Ontology annotations
Aspect: biological process
Evidence codes: IBA biological aspect of ancestor; IEA electronic annotation; ISA sequence alignment; ISS sequence or structural similarity

Genes annotated directly (2):
- SYK (spleen associated tyrosine kinase): involved in, ISS; IBA
- TGFB2 (transforming growth factor beta 2): involved in, ISS; IEA; ISA PMID:10401723

Genes annotated directly: involved in, IEA (7):
- A0A8V0XX09
- ADAM9 (ADAM metallopeptidase domain 9)
- CIB1 (calcium and integrin binding family member 1)
- FERMT1 (fermitin family member 1)
- LIF (leukemia inhibitory factor)
- NCKAP1L (NCK associated protein 1 like)
- RET (ret proto-oncogene)

Further genes annotated to more specific terms (4):
- PODXL (podocalyxin like)
- PIEZO1 (piezo type mechanosensitive ion channel component 1)
- CD3E (CD3 epsilon subunit of T-cell receptor complex)
- SKAP1 (src kinase associated phosphoprotein 1)

GO term: positive regulation of cell adhesion mediated by integrin
Any process that activates or increases the frequency, rate, or extent of cell adhesion mediated by integrin.
Identifier: GO:0033630
Synonyms: positive regulation of cell adhesion mediated by integrin complex
Parent terms: is a regulation of cell adhesion mediated by integrin; is a positive regulation of cell adhesion
Regulates: positively regulates cell adhesion mediated by integrin
Child terms with annotated genes: positive regulation of cell-cell adhesion mediated by integrin (4)
